Organism: Xenopus laevis
Source: Alliance of Genome Resources disease annotations
Evidence codes: IEA electronic annotation

Associated genes (1):
- slc39a4.S (solute carrier family 39 (zinc transporter), member 4 S homeolog): implicated via orthology, IEA based on SLC39A4 (Hsa)

Disease: acrodermatitis enteropathica
A metal metabolism disorder characterized by dermatitis around bodily openings and the tips of fingers and toes, alopecia and diarrhea and has material basis in mutation in the SLC39A4 gene that encodes a zinc uptake protein and results in zinc deficiency.
Identifier: DOID:0050605
Synonyms: Acrodermatitis enteropathica zinc deficiency type; AEZ
Parent terms: is a acrodermatitis; is a metal metabolism disorder; is a Zinc Deficiency
